Gene set: Immunodeficiency with hyper IgM type 2
Species: Homo sapiens
Database: Enrichr library Rare Diseases GeneRIF Gene Lists
Set type: genes associated with a disease
Resource: https://www.ncbi.nlm.nih.gov/gene/about-generif

Genes (22):
- ADA (adenosine deaminase)
- AICDA (activation induced cytidine deaminase)
- APOBEC2 (apolipoprotein B mRNA editing enzyme catalytic subunit 2)
- BTK (Bruton tyrosine kinase)
- CD19 (CD19 molecule)
- CD40 (CD40 molecule)
- CD40LG (CD40 ligand)
- DCLRE1C (DNA cross-link repair 1C)
- FCER2 (Fc epsilon receptor II)
- ICOS (inducible T cell costimulator)
- PIK3CD (phosphatidylinositol-4,5-bisphosphate 3-kinase catalytic subunit delta)
- PIK3R1 (phosphoinositide-3-kinase regulatory subunit 1)
- RAG2 (recombination activating 2)
- REL (REL proto-oncogene, NF-kB subunit)
- SH2D1A (SH2 domain containing 1A)
- SHARPIN (SHANK associated RH domain interactor)
- SWAP70 (switching B cell complex subunit SWAP70)
- TLR7 (toll like receptor 7)
- TNFRSF13B (TNF receptor superfamily member 13B)
- TNFRSF13C (TNF receptor superfamily member 13C)
- UNG (uracil DNA glycosylase)
- XIAP (X-linked inhibitor of apoptosis)
